Schinzel type phocomelia
Homo sapiens, Alliance of Genome Resources disease annotations

A syndrome characterized by severe malformations of upper and lower limbs, severely hypoplastic pelvis, and abnormal genitalia that has material basis in homozygous or compound heterozygous mutation in the WNT7A gene on chromosome 3p25.1.

Identifier: DOID:0112181
Synonyms: AARRS; Al-Awadi/Raas-Rothschild/Schinzel phocomelia syndrome; Al-Awadi/Raas-Rothschild syndrome; Al Awadi Syndrome; Al Awadi Teebi Farag syndrome; aplasia/hypoplasia of limbs and pelvis
Parent terms: is a autosomal recessive disease; is a amenorrhea; is a syndrome; is a osteochondrodysplasia; is a Ectromelia
Evidence codes: IAGP association of genotype and phenotype

Associated genes (1):
- WNT7A (Wnt family member 7A): implicated, IAGP
